Organism: Escherichia coli K-12 MG1655
Source: iModulonDB, dataset modulome
Method: independent component analysis of an RNA expression compendium
Expression variance explained: 0.38%

Member genes:
- fixA (b0041): putative electron transfer flavoprotein FixA [Energy production and conversion]
- fixB (b0042): putative electron transfer flavoprotein FixB [Energy production and conversion]
- fixC (b0043): putative oxidoreductase FixC [Energy production and conversion]
- fixX (b0044): putative ferredoxin FixX
- yaaU (b0045): putative transporter YaaU [Inorganic ion transport and metabolism]
- yadN (b0141): putative fimbrial protein YadN [Cell motility]
- yafU (b0218): putative inner membrane protein [Function unknown]
- ecpC (b0291): putative fimbrial usher protein EcpC [Cell motility]
- ecpB (b0292): putative fimbrial chaperone EcpB [Cell wall/membrane/envelope biogenesis]
- ecpA (b0293): common pilus major subunit [Function unknown]
- yaiP (b0363): putative glucosyltransferase [Cell wall/membrane/envelope biogenesis]
- yaiS (b0364): putative deacetylase YaiS
- allB (b0512): allantoinase [Nucleotide transport and metabolism]
- ylbF (b0520): DUF2877 domain-containing protein YlbF [Function unknown]
- fepE (b0587): polysaccharide co-polymerase family protein FepE [Cell wall/membrane/envelope biogenesis]
- elfA (b0938): putative laminin-binding fimbrial subunit [Cell motility]
- elfD (b0939): putative fimbrial chaperone ElfD [Cell motility]
- hlyE (b1182): hemolysin E [Post-translational modification, protein turnover,and chaperones]
- ycgV (b1202): putative autotransporter adhesin YcgV [Cell wall/membrane/envelope biogenesis]
- hns (b1237): DNA-binding transcriptional dual regulator H-NS [Transcription]
- yciG (b1259): protein YciG
- ompN (b1377): outer membrane porin N [Cell wall/membrane/envelope biogenesis]
- yoaI (b1788): protein YoaI
- intG (b1936): putative defective phage integrase [Replication, recombination and repair]
- yegI (b2070): protein kinase YegI [Function unknown]
- yehD (b2111): putative fimbrial protein YehD [Cell motility]
- yehL (b2119): putative AAA(+) MoxR family ATPase YehL [Function unknown]
- yehM (b2120): putative YehN [Function unknown]
- yehP (b2121): VWA domain-containing protein YehP [Function unknown]
- yfcV (b2339): putative fimbrial protein YfcV
- casD (b2757): type I-E CRISPR system Cascade subunit CasD [Translation, ribosomal structure and biogenesis]
- casB (b2759): type I-E CRISPR system Cascade subunit CasB [Replication, recombination and repair]
- yghR (b2984): putative ATP-binding protein YghR [Nucleotide transport and metabolism]
- yghS (b2985): putative ATP-binding protein YghS [Nucleotide transport and metabolism]
- pitB (b2987): metal phosphate:H(+) symporter PitB [Inorganic ion transport and metabolism]
- ygiL (b3043): putative fimbrial protein YgiL [Cell motility]
- yraH (b3142): putative fimbrial protein YraH [Cell motility]
- gltF (b3214): periplasmic protein GltF [Cell motility]
- yhcA (b3215): putative fimbrial chaperone YhcA [Cell motility]
- yhcD (b3216): putative fimbrial usher protein YhcD [Cell motility]
- acrE (b3265): multidrug efflux pump membrane fusion lipoprotein AcrE [Cell wall/membrane/envelope biogenesis]
- acrF (b3266): multidrug efflux pump RND permease AcrF [Intracellular trafficking, secretion, and vesicular transport]
- gspC (b3324): Type II secretion system protein GspC [Intracellular trafficking, secretion, and vesicular transport]
- gspD (b3325): Type II secretion system protein GspD [Cell motility]
- gspE (b3326): Type II secretion system protein GspE [Cell motility]
- gspF (b3327): Type II secretion system protein GspF [Intracellular trafficking, secretion, and vesicular transport]
- gspG (b3328): Type II secretion system protein GspG [Intracellular trafficking, secretion, and vesicular transport]
- gspH (b3329): Type II secretion system protein GspH [Intracellular trafficking, secretion, and vesicular transport]
- yiaB (b3563): conserved inner membrane protein YiaB [Function unknown]
- yiaO (b3579): 2,3-diketo-L-gulonate:Na(+) symporter - periplasmic binding protein [Carbohydrate transport and metabolism]
- lyxK (b3580): L-xylulose kinase [Carbohydrate transport and metabolism]
- sgbH (b3581): 3-keto-L-gulonate-6-phosphate decarboxylase SgbH [Carbohydrate transport and metabolism]
- sgbU (b3582): putative L-xylulose 5-phosphate 3-epimerase [Carbohydrate transport and metabolism]
- adeD (b3665): adenine deaminase [Nucleotide transport and metabolism]
- crfC (b4109): clamp-binding sister replication fork colocalization protein [Function unknown]
- yjcZ (b4110): uncharacterized protein YjcZ [Function unknown]
- yjhG (b4297): KpLE2 phage-like element; D-xylonate dehydratase [Amino acid transport and metabolism]
- yjhH (b4298): KpLE2 phage-like element; putative 2-dehydro-3-deoxy-D-pentonate aldolase [Amino acid transport and metabolism]
- ycgH (b4491): putative transporter component, N-terminal fragment [Cell wall/membrane/envelope biogenesis]
- yedS (b4496): putative outer membrane protein YedS, N-terminal fragment [Cell wall/membrane/envelope biogenesis]
- yafF (b4503): putative uncharacterized protein YafF [Replication, recombination and repair]
- yniD (b4535): uncharacterized protein YniD
- ylbE (b4572): DUF1116 domain-containing protein YlbE [Energy production and conversion]
- ypaB (b4605): protein YpaB
- ylcJ (b4733): protein YlcJ
- yneP (b4747): protein YneP

iModulon: UC-K12-2 iModulon
Function: Unknown
Category: Unknown
